11597333-SuppTable8
Homo sapiens, Enrichr library GeneSigDB

Study: PMID:11597333
Set type: gene signatures transcribed from tables of published papers
Resource: https://pubmed.ncbi.nlm.nih.gov/22110038/

Genes (10):
- TRAF1 (TNF receptor associated factor 1)
- NAB2 (NGFI-A binding protein 2)
- DUSP5 (dual specificity phosphatase 5)
- CD69 (CD69 molecule)
- CD83 (CD83 molecule)
- BNIP3 (BCL2 interacting protein 3)
- INSIG1 (insulin induced gene 1)
- MALT1 (MALT1 paracaspase)
- MCL1 (MCL1 apoptosis regulator, BCL2 family member)
- PHLDA1 (pleckstrin homology like domain family A member 1)
